Organism: Arabidopsis thaliana
Source: Gene Ontology annotations
Aspect: biological process
Evidence codes: IMP mutant phenotype

Genes annotated directly (1):
- ABCG40 (pleiotropic drug resistance 12): involved in, IMP PMID:20133880

Further genes annotated to more specific terms (46):
- KUP11 (K+ uptake permease 11)
- NAT12 (nucleobase-ascorbate transporter 12)
- NHX1 (Na+/H+ exchanger 1)
- UMAMIT14 (nodulin MtN21 /EamA-like transporter family protein)
- AT1G60160 (Potassium transporter family protein)
- AT2G04620 (zinc transporter-like protein)
- TRH1 (Potassium transporter family protein)
- PDE135 (Xanthine/uracil permease family protein)
- HAK5 (high affinity K+ transporter 5)
- ZIP11 (zinc transporter 11 precursor)
- KT2 (potassium transporter 2)
- KCO1 (Outward rectifying potassium channel protein)
- NHX5 (sodium hydrogen exchanger 5)
- KUP5 (K+ uptake permease 5)
- NHX4 (sodium hydrogen exchanger 4)
- KCO6 (Ca2+ activated outward rectifying K+ channel 6)
- AT1G74770 (zinc ion binding protein)
- AT1G18910 (zinc ion binding protein)
- LAX3 (uncharacterized protein)
- NHX3 (Na+/H+ (sodium hydrogen) exchanger 3)
- KUP10 (K+ uptake permease 10)
- LHT1 (lysine histidine transporter 1)
- NHX6 (Na+/H+ antiporter 6)
- ABCB4 (ATP binding cassette subfamily B4)
- SOS1 (sodium proton exchanger, putative (NHX7) (SOS1))
- KUP9 (K+ uptake permease 9)
- AT2G39210 (Major facilitator superfamily protein)
- AT5G14880 (Potassium transporter family protein)
- KUP6 (K+ uptake permease 6)
- CIPK23 (CBL-interacting protein kinase 23)
- KUP3 (K+ uptake transporter 3)
- AUX1 (Transmembrane amino acid transporter family protein)
- COPT2 (copper transporter 2)
- ZIP2 (ZRT/IRT-like protein 2)
- KUP7 (K+ uptake permease 7)
- NHX8 (Na+/H+ exchanger 8)
- AT3G01760 (Transmembrane amino acid transporter family protein)
- CAT8 (cationic amino acid transporter 8)
- KT1
- AAP1 (amino acid permease 1)
- ABCB21 (P-glycoprotein 21)
- AAT1 (amino acid transporter 1)
- NHX2 (sodium hydrogen exchanger 2)
- AT1G78560 (Sodium Bile acid symporter family)
- ABCB1 (ATP binding cassette subfamily B1)
- LAX1 (uncharacterized protein)

GO term: import across plasma membrane
The directed movement of some substance from outside of a cell, across the plasma membrane and into the cytosol.
Identifier: GO:0098739
Parent terms: is a transmembrane transport; is a import into cell
Child terms with annotated genes: auxin import into cell (6); amino acid import across plasma membrane (6); adenine import across plasma membrane (2); guanine import across plasma membrane (2); pantothenate import across plasma membrane (1); uracil import across plasma membrane (2); inorganic ion import across plasma membrane (31)
